Organism: Homo sapiens
Source: Harmonizome
Chemical-gene interactions curated from literature

## 3-dihydroxy-6-methyl-7-(phenylmethyl)-4-propylnaphthalene-1-carboxylic acid
Genes: LDHA

## 2-methyl-1-propenylbenzoate
Genes: BCHE

## methyl 6,7-dimethoxy-4-ethyl-beta-carboline-3-carboxylate
Genes: GABRA1, GABRB1, GABRE, MPDZ

## 2-(4-amylcinnamoyl)amino-4-chlorobenzoic acid
Genes: AVP

## 2,5-diaziridinyl-3-(hydroxymethyl)-6-methyl-1,4-benzoquinone
Genes: NQO1, POR

## aurapten
Genes: CTNNB1, NFE2L2

## ((2-n-butyl-6,7-dichloro-2-cyclopentyl-2,3-dihydro-1-oxo-1H-inden-5-yl)oxy)acetic acid
Genes: SLC12A7

## 2,5-anhydromannitol 1-phosphate
Genes: PYGL

## 2-methyl-1-((4-methyl-5-isoquinolinyl)sulfonyl)homopiperazine
Genes: ARHGEF17, MYL9, PPP1R14A, PRKG1

## N-((2'-(((4,5-dimethyl-3-isoxazolyl)amino)sulfonyl)-4-(2-oxazolyl)(1,1'-biphenyl)-2-yl)methyl)-N,3,3-trimethylbutanamide
Genes: EDNRA

## 2-amino-1,7-dimethylimidazo(4,5-g)quinoxaline
Genes: CYP1A1, CYP1A2, CYP1B1

## 3,4-Dichloro-N-methyl-N-(2-(1-pyrrolidinyl)-cyclohexyl)-benzeneacetamide, (trans)-Isomer
Genes: OPRK1, STAT3

## levodopa methyl ester
Genes: COMT, DRD1, DRD2

## Selenious Acid
Genes: NR3C1

## 2,6-di-tert-butyl-4-hydroxymethylphenol
Genes: AR

## tert-butyl-2-(6-((2-(acetylamino)-1,3-benzothiazol-4-yl)oxy)pyrimidin-4-yl)-5-(trifluoromethyl)phenylcarbamate
Genes: TRPV1

## LHRH, N-acetyl-(4-chlorophenylalanyl)(1)-(4-chlorophenylalanyl)(2)-tryptophyl(3)-arginyl(6)-alanine(10)-
Genes: PRL

## 2-ethyl-5-methoxy-N,N-dimethyltryptamine
Genes: PPP1R1B

## single bond
Genes: PTGS2, VEGFA

## tert-butylbicyclo-2-benzoate
Genes: GABRA1, GABRA2, GABRB2, GABRG2

## 2-(8-quinolinoxy)propionic acid
Genes: S100B

## alpha-(4-fluorophenyl)-4-(5-fluoro-2-pyrimidinyl)-1-piperazine butanol
Genes: DRD1, DRD2

## sebacic acid
An alpha,omega-dicarboxylic acid that is the 1,8-dicarboxy derivative of octane. (Chemical Entities of Biological Interest Ontology, CHEBI_41865)
Genes: ADH5

## 2-amino-4-phenylbutyric acid
Genes: CFTR

## 13-hydroperoxy-9,11-octadecadienoic acid
Genes: CAT, CCL2, EGR1, PPARA, PPARG

## 1-benzyl-1,4-dihydronicotinamide
Genes: NQO2

## Succinic Acid
Genes: HIF1A, SLC13A3, SLC22A9

## 2-(beta-(3-iodo-4-hydroxyphenyl)ethylaminomethyl)tetralone
Genes: ADRA1A, ADRA1B, ADRA1D

## indole-5-carboxamide
Genes: MAPK14, MAPK8, MAPK9

## 4-(4-(3-(pyridin-2-yl)-1H-pyrazol-4-yl)pyridin-2-yl)-N-(tetrahydro-2H-pyran-4-yl)benzamide
Genes: TGFBR1


Collection: CTD Gene-Chemical Interactions
